GO term: endocytosis
Species: Candida albicans SC5314
Database: Gene Ontology annotations
Description: A cellular process in which cells take up external materials or membrane constituents by the invagination of a part of the plasma membrane to form a new membrane-bounded vesicle.
Identifier: GO:0006897
Synonyms: endocytic import into cell; vesicle endocytosis
Parent terms: is a import into cell
Child terms with annotated genes: receptor-mediated endocytosis (12); ubiquitin-dependent endocytosis (7); endocytosis, site selection (1)
Aspect: biological process
Evidence codes: IBA biological aspect of ancestor; IEA electronic annotation; IMP mutant phenotype

Genes annotated directly (18):
- SUR7 (Sur7p): acts upstream of or within, IMP PMID:20433738 | involved in, IBA
- PAN1 (Pan1p): acts upstream of or within, IMP PMID:17431925 | involved in, IBA
- VPS34 (phosphatidylinositol 3-kinase): acts upstream of or within, IMP PMID:11223944 | involved in, IBA
- ENT2: acts upstream of or within, IMP PMID:34585966; IMP PMID:36809010 | involved in, IBA
- RVS161 (amphiphysin-like protein): acts upstream of or within, IMP PMID:19596778 | involved in, IBA
- PEP12 (SNAP receptor): acts upstream of or within, IMP PMID:20023068
- TFP1 (H(+)-transporting V1 sector ATPase subunit A): acts upstream of or within, IMP PMID:25220074
- VRP1 (Vrp1p): acts upstream of or within, IMP PMID:20656786
- SLA2 (Sla2p): acts upstream of or within, IMP PMID:16896210 | involved in, IBA
- ALS3 (adhesin ALS3): acts upstream of or within, IMP PMID:22606314
- END3 (End3p): acts upstream of or within, IMP PMID:35234488 | involved in, IBA
- VPH1 (H(+)-transporting V0 sector ATPase subunit a): acts upstream of or within, IMP PMID:23316054
- AGE3 (Age3p): acts upstream of or within, IMP PMID:20700541
- WAL1 (actin-binding protein): acts upstream of or within, IMP PMID:15075276; IEA
- ABG1 (Abg1p): acts upstream of or within, IMP PMID:19175413
- MYO5 (myosin 5): acts upstream of or within, IMP PMID:16896210; IMP PMID:15470256 | involved in, IBA
- RVS167 (amphiphysin): acts upstream of or within, IMP PMID:19596778 | involved in, IBA
- SLA1 (cytoskeletal protein-binding protein): acts upstream of or within, IMP PMID:22787279; IMP PMID:39464835

Genes annotated directly: acts upstream of or within, IEA (8):
VPS27 SAC6 ACF2 ARC18 ARP2 UBP13 SEC8 PIN3

Genes annotated directly: acts upstream of or within, IEA | involved in, IBA (4):
- CAALFM_C108840WA (uncharacterized protein)
- CAALFM_C207640WA (uncharacterized protein)
- CAALFM_CR01080WA (uncharacterized protein)
- RVS162 (Rvs162p)

Genes annotated directly: involved in, IBA (24):
- APL1
- APL2 (Apl2p)
- CAALFM_C209710CA (uncharacterized protein)
- CAALFM_C307280CA (uncharacterized protein)
- CAALFM_C403560WA (uncharacterized protein)
- CAALFM_C600430CA (uncharacterized protein)
- CAALFM_CR00600CA (uncharacterized protein)
- CDC42 (Rho family GTPase)
- CTA3 (Cta3p)
- ENT3 (Ent3p)
- FMP45 (Fmp45p)
- HRR25 (serine/threonine protein kinase)
- LSP1 (lipid-binding protein)
- MYO2 (myosin 2)
- NEO1
- OBPA (oxysterol-binding protein related protein)
- OSH2
- OSH3 (oxysterol-binding protein related protein)
- PIL1 (lipid-binding protein)
- VPS1 (dynamin-like GTPase)
- VPS21 (Rab family GTPase)
- YCK2 (serine/threonine protein kinase)
- YCK22
- YPT52 (Rab family GTPase)

Further genes annotated to more specific terms (19):
APM4, BZZ1, CAALFM_C100920WA, CAALFM_C103400WA, CAALFM_C105120WA, CAALFM_C107590CA, CAALFM_C110420CA, CAALFM_C400590CA, CAALFM_C603180CA, CAALFM_C702630WA, CHC1, CLC1, ECM21, FGR32, HOF1, PGA10, RBT5, RIM8, ROD1
